# Incus ankylosis

Organism: Homo sapiens
Source: Human Phenotype Ontology gene annotations

Incus ankylosis refers to congenital or acquired fixation of the incus, which is associated with conductive hearing resulting from impairment of the sound-conduction mechanism (the external auditory canal, tympanic membrane, and/or middle-ear ossicles).

Genes with this phenotype in their diseases (1):
- ANKH (ANKH inorganic pyrophosphate transport regulator): craniometaphyseal dysplasia, autosomal dominant (OMIM:123000)

Identifier: HP:6001071
Parent terms: is a Abnormal incus morphology
